Phenotype: abnormal pancreatic beta cell morphology
Species: Mus musculus
Database: Mouse Genome Informatics, Mammalian Phenotype annotations of single-gene genotypes
Description: any structural anomaly of a cell that secretes insulin and is located towards the center of the islets of Langerhans in the pancreas
Identifier: MP:0005217
Synonyms: abnormal insulin-secreting cells; abnormal pancreatic B cells; abnormal pancreatic beta cells; abnormal type B enteroendocrine cell morphology
Parent terms: is a abnormal pancreatic islet morphology
Child terms with annotated genes: abnormal pancreatic beta cell mass (44); abnormal pancreatic beta cell differentiation (10); degranulated pancreatic beta cells (5); abnormal pancreatic beta cell number (54)

Genes whose perturbation gives this phenotype (40):
- Anxa7 (annexin A7): Anxa7<tm1Pll>/Anxa7<+> PMID:10570150
- Ptpn1 (protein tyrosine phosphatase, non-receptor type 1): Ptpn1<tm1Bbk>/Ptpn1<tm1Bbk> PMID:14693698
- Pttg1 (pituitary tumor-transforming gene 1): Pttg1<tm1Sme>/Pttg1<tm1Sme> PMID:12626748
- Dnajc3 (DnaJ heat shock protein family (Hsp40) member C3): Dnajc3<tm8663Wcl>/Dnajc3<tm8663Wcl> PMID:15793246
- Sytl4 (synaptotagmin-like 4): Sytl4<tm1Tiz>/Sytl4<tm1Tiz> PMID:16216924
- Kl (klotho): Kl<kl>/Kl<kl> PMID:11095966
- Vamp4 (vesicle-associated membrane protein 4): Vamp4<em1Tax>/Vamp4<em1Tax> PMID:36053215
- Rps6kb1 (ribosomal protein S6 kinase B1): Rps6kb1<tm1Gtho>/Rps6kb1<tm1Gtho> PMID:18846252
- E2f1 (E2F transcription factor 1): E2f1<tm1Njd>/E2f1<tm1Njd> PMID:15124020
- Neurog3 (neurogenin 3): Neurog3<tm1(EGFP)Khk>/Neurog3<tm1(EGFP)Khk> PMID:12080087
- Egfr (epidermal growth factor receptor): Egfr<tm1Rdk>/Egfr<tm1Rdk> PMID:10821760
- Fstl3 (follistatin-like 3): Fstl3<tm1Alsc>/Fstl3<tm1Alsc> PMID:17229845
- Akap5 (A kinase anchor protein 5): Akap5<tm1.1Jsco>/Akap5<tm1.1Jsco> PMID:22940692
- Sidt2 (SID1 transmembrane family, member 2): Sidt2<tm1.1Hzha>/Sidt2<tm1.1Hzha> PMID:23776622
- Cpe (carboxypeptidase E): Cpe<fat>/Cpe<fat> PMID:2250094; Cpe<fat>/Cpe<fat> PMID:7663508
- Abcc8 (ATP-binding cassette, sub-family C member 8): Abcc8<tm1.1Fmas>/Abcc8<+> PMID:23903354; Abcc8<tm1.1Fmas>/Abcc8<tm1.1Fmas> PMID:23903354
- Rpsa (ribosomal protein SA): Rpsa<tm1Ells>/Rpsa<+>
- Irs2 (insulin receptor substrate 2): Irs2<tm1Tka>/Irs2<tm1Tka> PMID:11078455; Irs2<tm1Mfw>/Irs2<tm1Mfw> PMID:15685168
- Nnat (neuronatin): Nnat<tm1.2Geno>/Nnat<+> PMID:29864031
- Dnajb9 (DnaJ heat shock protein family (Hsp40) member B9): Dnajb9<Gt(KST256)Byg>/Dnajb9<Gt(KST256)Byg> PMID:24336520
- Neurod1 (neurogenic differentiation 1): Neurod1<tm1Mjts>/Neurod1<tm1Mjts> PMID:9308961
- Parg (poly (ADP-ribose) glycohydrolase): Parg<tm1Zqw>/Parg<tm1Zqw> PMID:15282315
- Bid (BH3 interacting domain death agonist): Bid<tm1Sjk>/Bid<tm1Sjk> PMID:16873683
- B2m (beta-2 microglobulin): B2m<tm1Unc>/B2m<tm1Unc> PMID:8314025
- Mmut (methylmalonyl-Coenzyme A mutase): Mmut<tm1Cpv>/Mmut<tm1Cpv> PMID:19088183
- Sec61a1 (SEC61 translocon subunit alpha 1): Sec61a1<m1Gek>/Sec61a1<m1Gek> PMID:19934005
- Prkcd (protein kinase C, delta): Prkcd<tm1Kin>/Prkcd<tm1Kin> PMID:17135234
- Rps6 (ribosomal protein S6): Rps6<tm1Om>/Rps6<tm1Om> PMID:16166381
- Lepr (leptin receptor): Lepr<db>/Lepr<db> PMID:15685168; Lepr<db-rtnd>/Lepr<db-rtnd> PMID:12730408; Lepr<db-rlpy>/Lepr<db-rlpy> PMID:12730408; 2 more
- Tle3 (transducin-like enhancer of split 3): Tle3<tm1Jcc>/Tle3<tm1Jcc> PMID:22434868
- Myd88 (myeloid differentiation primary response gene 88): Myd88<tm1Aki>/Myd88<tm1Aki> PMID:19357791
- Ins2 (insulin II): Ins2<Akita>/Ins2<+> PMID:9593767; Ins2<Akita>/Ins2<Akita> PMID:9593767; Ins2<C95S>/Ins2<+> PMID:17303807; 1 more
- Tlr2 (toll-like receptor 2): Tlr2<tm1Aki>/Tlr2<tm1Aki> PMID:19357791
- Crebbp (CREB binding protein): Crebbp<tm1Few>/Crebbp<tm1Few> PMID:15146178; Crebbp<tm1Few>/Crebbp<+> PMID:15146178
- Irs1 (insulin receptor substrate 1): Irs1<tm2.1Mfw>/Irs1<+> PMID:20074531; Irs1<tm2.1Mfw>/Irs1<tm2.1Mfw> PMID:20074531
- Gck (glucokinase): Gck<Gls006>/Gck<Gls006> PMID:22698525
- Lep (leptin): Lep<ob>/Lep<ob> PMID:6393185
- Arfgef3 (ARFGEF family member 3): Arfgef3<tm1Hong>/Arfgef3<tm1Hong> PMID:24711543
- Myrip (myosin VIIA and Rab interacting protein): Myrip<tm1Tiz>/Myrip<tm1Tiz> PMID:28673385
- Stat4 (signal transducer and activator of transcription 4): Stat4<tm1Gru>/Stat4<tm1Gru> PMID:15041039

Further genes annotated to more specific terms (70):
Hnf1a Akt2 Agpat2 Sertad1 Cacna1d Prf1 Slc2a2 Brd2 Dach1 Lipe Mir375 Sstr5 Pax2 a Gdf11 Cdk4 Onecut1 Tlr3 Pgr Ghr Sec23b Pdx1 Manf Glis3 Aldh1b1
Spop Kcnh6 Sgpp2 Nkx2-2 Alms1 Slc8a1 Pax4 Pcsk2 Eif2ak3 Atf4 Mnx1 Prlr Ins1 Sel1l Gcgr Uox Cd38 Mir184 Cyb5r4 Men1 Hprt1 Atxn2 Betalinc1 Alx3 Cadm1
Col5a3 Insm1 Pik3ca Pax6 Insr Ildr2 Insl5 Rasgrf1 Wfs1 Nkx6-1 Ripply3 Arx Osmr Aqp7 Fgf10 Adipor2 Zfp800 Scg5 Ppp2r2a Sox9
